Compound: PD085853
Species: Homo sapiens
Database: Probes & Drugs

Targets (12):
- SIGMAR1 (sigma receptor chaperone 1): biochemical pActivity 5.21
- HTR5A (5-hydroxytryptamine receptor 5A): cellular pActivity 6.32
- HTR7 (5-hydroxytryptamine receptor 7): cellular pActivity 5.94
- HTR2A (5-hydroxytryptamine receptor 2A): cellular pActivity 5.88
- HTR2C (5-hydroxytryptamine receptor 2C): cellular pActivity 6.2
- ADRA2B (adrenoceptor alpha 2B): cellular pActivity 6.61
- ADRA2A (adrenoceptor alpha 2A): cellular pActivity 6.52
- DRD4 (dopamine receptor D4): biochemical pActivity 5.26
- HTR2B (5-hydroxytryptamine receptor 2B): cellular pActivity 6.25
- HTR1D (5-hydroxytryptamine receptor 1D): cellular pActivity 6.17
- ADRA2C (adrenoceptor alpha 2C): cellular pActivity 6.09
- HTR3A (5-hydroxytryptamine receptor 3A): biochemical pActivity 7.1; cellular pActivity 7.28
